Organism: Mus musculus
Source: CellMarker 2.0
Tissue: Bone
Condition: normal

Marker genes (12):
- Camp (cathelicidin antimicrobial peptide): single-cell sequencing (PMID 27580035)
- Trem3 (triggering receptor expressed on myeloid cells 3): single-cell sequencing (PMID 27580035)
- Cebpe (CCAAT/enhancer binding protein epsilon): single-cell sequencing (PMID 27580035)
- S100a8 (S100 calcium binding protein A8 (calgranulin A)): single-cell sequencing (PMID 27580035)
- Gfi1 (growth factor independent 1 transcription repressor): single-cell sequencing (PMID 27580035)
- Lyz1 (lysozyme 1): single-cell sequencing (PMID 27580035)
- Far2 (fatty acyl CoA reductase 2): single-cell sequencing (PMID 27580035)
- Chd7 (chromodomain helicase DNA binding protein 7): single-cell sequencing (PMID 27580035)
- Prkcb (protein kinase C, beta): single-cell sequencing (PMID 27580035)
- Mapk31: single-cell sequencing (PMID 27580035)
- Tmem53 (transmembrane protein 53): single-cell sequencing (PMID 27580035)
- Tanc1 (tetratricopeptide repeat, ankyrin repeat and coiled-coil containing 1): single-cell sequencing (PMID 27580035)

Cell type: Granulocyte, Bone
Cell Ontology: CL:0000094
Papers: Single-cell analysis of mixed-lineage states leading to a binary cell fate choice. Nature 2016 (PMID 27580035)
